LIG1 (Homo sapiens): relations recorded in curated interaction databases

LIG1 interacts with APEX1 (BioGRID) [PMID 34079125]; AR (BIND) [PMID 16137620]; ARHGEF1 (BioGRID) [PMID 35831314]; ATF2 (BIND) [PMID 15546613]; AURKA (IntAct/BioGRID) [PMID 26496610]; BAG2 (BioGRID) [PMID 33961781]; BBS1 (BioGRID) [PMID 33961781]; BIN1 (BioGRID) [PMID 35831314]; BLVRA (BIND) [PMID 16137620]; CARM1 (BIND) [PMID 16137620]; CBX3 (BioGRID) [PMID 33097091, 34079125]; CCNA2 (BioGRID) [PMID 35831314]; CDC6 (BIND) [PMID 16109380]; CDK2 (DIP/BioGRID) [PMID 10930425, 35831314]; CDY1 (BioGRID) [PMID 33097091]; CDY1B (BioGRID) [PMID 33097091]; CDYL (BioGRID) [PMID 33097091]; CDYL2 (BioGRID) [PMID 33097091]; CHTF18 (BioGRID) [PMID 26344197]; CLDN11 (BIND) [PMID 15924147]; CLTC (BioGRID) [PMID 35831314]; CLUAP1 (BioGRID) [PMID 29615496]; CLUH (BioGRID) [PMID 35831314]; CREBBP (BIND) [PMID 15829968]; CSNK1A1 (BioGRID) [PMID 35831314].
LIG1 interacts with CSNK2A1 (HPRD) [PMID 10523317]; CTNNB1 (BIND) [PMID 15829968]; CUL4A (BioGRID) [PMID 27573245]; DCAF7 (BioGRID) [PMID 27573245]; DDB1 (BioGRID) [PMID 27573245]; DYRK1A (BioGRID) [PMID 31024071]; E2F4 (BIND) [PMID 11799067, 15525513, 15782160]; EHMT1 (BioGRID) [PMID 28803780]; EHMT2 (BioGRID) [PMID 28803780, 30639225, 33097091]; EIF4B (BioGRID) [PMID 35831314]; EP300 (BIND) [PMID 16137620]; EZH2 (BioGRID) [PMID 27634302]; FEN1 (BioGRID) [PMID 26344197]; GSPT1 (BioGRID) [PMID 35831314]; H1-2 (IntAct/BioGRID) [PMID 30021884]; HMGA1 (BIND) [PMID 15924147]; HNRNPH1 (BioGRID) [PMID 26760575]; HS1BP3 (BioGRID) [PMID 35831314]; HSPA1A (BioGRID) [PMID 33961781]; HSPA1B (BioGRID) [PMID 33961781]; HSPA4 (BioGRID) [PMID 35831314]; HSPA4L (BioGRID) [PMID 35831314]; HSPA7 (BioGRID) [PMID 33961781]; HSPB1 (IntAct/BioGRID) [PMID 25277244]; HULC (BioGRID) [PMID 32572027].
LIG1 interacts with HUS1 (BioGRID/HPRD) [PMID 15871698]; INPP1 (IntAct/HPRD) [PMID 16169070]; JUN (BIND) [PMID 15546613]; JUP (BioGRID) [PMID 35831314]; KAT5 (BIND) [PMID 15829968]; L3MBTL3 (BioGRID) [PMID 33097091]; LRRK2 (IntAct) [PMID 24687852]; MBD3 (BIND) [PMID 14633992]; MCM5 (BIND/BioGRID) [PMID 16109380, 35831314]; MECP2 (BIND) [PMID 14633992]; MED1 (BIND) [PMID 16137620]; MIER1 (BioGRID) [PMID 33097091]; MOV10 (BioGRID) [PMID 22658674]; MRE11 (BioGRID/HPRD) [PMID 8530104]; MTREX (BioGRID) [PMID 26344197]; MYC (BioGRID) [PMID 36424410]; NAE1 (BioGRID) [PMID 35831314]; NCAN (BioGRID) [PMID 35831314]; NCOA1 (BIND) [PMID 16137620]; NCOA2 (BIND) [PMID 16137620]; NCOA3 (BIND) [PMID 16137620]; NR2C2 (BioGRID) [PMID 30463901]; NT5DC2 (BioGRID) [PMID 35831314]; NTRK1 (BioGRID) [PMID 25921289]; NUDCD2 (BioGRID) [PMID 32665550].
LIG1 interacts with ORC1 (BIND) [PMID 16109380]; ORC2 (BIND) [PMID 15910003, 16109380]; ORC4 (BIND) [PMID 16109380]; PARP1 (BioGRID) [PMID 35831314]; PCNA (BIND/BioGRID/HPRD) [PMID 9649448, 12171929, 24958773, 28803780, 35831314]; PDHA1 (BioGRID) [PMID 35831314]; PDHB (BioGRID) [PMID 35831314]; PHF20 (BioGRID) [PMID 33097091]; PIP4K2C (BioGRID) [PMID 35831314]; PLEKHA4 (BioGRID) [PMID 31091453]; POLA1 (BioGRID) [PMID 26344197, 35831314]; POLA2 (BioGRID) [PMID 35831314]; POLD1 (BioGRID) [PMID 35831314]; POLD2 (BioGRID) [PMID 35831314]; POLD3 (BioGRID) [PMID 35831314]; POLE (BioGRID) [PMID 35831314]; POLE3 (BioGRID) [PMID 35831314]; POLR1G (BioGRID) [PMID 34079125]; POLR2A (BIND) [PMID 15899964]; PPP1CB (BioGRID) [PMID 35831314]; PPP1R7 (BioGRID) [PMID 35831314]; PPP3CA (BioGRID) [PMID 35831314]; PRIM1 (BioGRID) [PMID 35831314]; PRIM2 (BioGRID) [PMID 35831314]; PRKCB (BioGRID) [PMID 30639225].
LIG1 interacts with PRKD2 (BioGRID) [PMID 30652415]; PRKN (BioGRID) [PMID 35256949]; PRMT3 (BioGRID) [PMID 22863883]; RAD1 (BioGRID/HPRD) [PMID 15871698]; RAD9A (BioGRID/HPRD) [PMID 15871698]; RBL2 (BIND) [PMID 15525513]; RBMX (BioGRID) [PMID 35831314]; RFC1 (BioGRID) [PMID 35831314]; RGS2 (IntAct/BioGRID) [PMID 21900206]; RNF166 (IntAct/BioGRID) [PMID 26186194, 28514442]; RPA1 (BioGRID) [PMID 35831314]; RPA2 (BioGRID) [PMID 35831314]; RPA3 (BioGRID) [PMID 35831314]; RPL9 (BioGRID) [PMID 35831314]; RPL9P7 (BioGRID) [PMID 35831314]; RPL9P8 (BioGRID) [PMID 35831314]; RPS12 (BioGRID) [PMID 35831314]; RUVBL1 (BIND) [PMID 15829968]; RUVBL2 (BioGRID) [PMID 35831314]; S100A6 (BioGRID) [PMID 33961781]; SERPINB13 (BIND) [PMID 15829968]; SHLD2 (BioGRID) [PMID 30154076]; SNCA (BioGRID) [PMID 31686426]; SP1 (BIND) [PMID 15838506]; SPANXN5 (BioGRID) [PMID 33961781].
LIG1 interacts with STKLD1 (BioGRID) [PMID 26344197]; SYT6 (BioGRID) [PMID 33961781]; TAF1 (BIND) [PMID 15899964, 15988478]; TBP (BIND) [PMID 16137620]; TCAF1 (BioGRID) [PMID 35831314]; THOC1 (BioGRID) [PMID 29395067]; TIPARP (BioGRID) [PMID 35439318]; TOP1 (BioGRID) [PMID 35831314]; TP53 (BIND/IntAct) [PMID 16009130, 20227041]; TP73 (BIND) [PMID 15893728]; TRIM23 (BioGRID) [PMID 35844135]; TRIM28 (BioGRID) [PMID 29955894]; TRIM67 (BioGRID) [PMID 36215168]; TUBB3 (HPRD) [PMID 16169070]; TUBB4A (IntAct) [PMID 16169070]; U2AF2 (BioGRID) [PMID 35831314]; UBA3 (BioGRID) [PMID 35831314]; UBE3B (BioGRID) [PMID 35271311]; UHRF1 (BioGRID) [PMID 28803780, 30639225, 32428527, 33097091, 36458887]; USP48 (BioGRID) [PMID 35831314]; USP5 (BioGRID) [PMID 35831314]; XRCC5 (BIND) [PMID 15910003]; ZBTB2 (BioGRID) [PMID 33961781]; ZRANB1 (BioGRID) [PMID 35944360].
LIG1 is in a complex with CCNA2 (CORUM) [PMID 12006500]; CDK2 (CORUM) [PMID 12006500]; HUS1 (CORUM) [PMID 15871698]; PARP1 (CORUM) [PMID 12006500]; PCNA (CORUM) [PMID 9563011]; POLA1 (CORUM) [PMID 9563011, 12006500]; POLA2 (CORUM) [PMID 9563011]; POLD1 (CORUM) [PMID 9563011, 12006500]; POLD2 (CORUM) [PMID 9563011]; POLD3 (CORUM) [PMID 9563011]; POLD4 (CORUM) [PMID 9563011]; POLE (CORUM) [PMID 9563011, 12006500]; POLE2 (CORUM) [PMID 9563011]; POLE3 (CORUM) [PMID 9563011]; POLE4 (CORUM) [PMID 9563011]; PRIM1 (CORUM) [PMID 9563011]; PRIM2 (CORUM) [PMID 9563011]; RAD1 (CORUM) [PMID 15871698]; RAD9A (CORUM) [PMID 15871698]; RFC1 (CORUM) [PMID 9563011, 12006500]; RFC2 (CORUM) [PMID 12006500]; RPA1 (CORUM) [PMID 12006500]; RPA2 (CORUM) [PMID 12006500]; RPA3 (CORUM) [PMID 12006500]; TOP1 (CORUM) [PMID 12006500].